Organism: Homo sapiens
Source: Enrichr library Orphanet Augmented 2021
Set type: genes associated with a disease
Resource: http://www.orphadata.org/

Genes (101):
THRA CRAT LHPP MAN2B2 VPS26B TK2 PNPLA7 H6PD RAB5B MTFR1L YPEL2 ADHFE1 YPEL3 ACADVL DCAF11 ZBTB4 MIMS2 KLC4 SIDT2 RANBP10 CD99L2 FBXW4 HGSNAT TPRG1L SUN2
TP53INP2 NDRG2 VPS39 SMPD1 LDHD CRY2 CRYL1 CLEC3B FXYD1 GNPTG HAGH RETSAT ECHDC2 IGIP ARHGAP1 SELENOP DECR1 AGPAT3 TPCN1 TBC1D17 C4B ITIH3 TF CALCOCO1 OS9
CAPN3 PINK1 VAMP2 GORASP1 ADD1 SNX1 TEF ZER1 ORMDL3 FAXDC2 C6orf89 AQP1 CBX7 C1QC GPT CPQ NUCB1 AGT IQSEC1 MINDY1 MXD4 AGFG2 NUDT16 SLC25A42 ACAA1
TGOLN2 C4A TMEM198B ACSM5 SCP2 ACSS2 WDTC1 RETREG2 BSDC1 PBXIP1 DCAF8 CTDSP2 NAPA GSTK1 MAN2A2 ALAD CCDC92 STIM1 TPP1 GPR146 TMT1A CAT RGN TOM1L2 ACBD4
GSN

Gene list: Porphyria due to ALA dehydratase deficiency ORPHA:100924
